microRNA set: Signaling by FGFR1 in disease
Species: Homo sapiens
Database: miEAA, miRPathDB Reactome mature

microRNAs (31):
- hsa-miR-155-5p
- hsa-miR-218-1-3p
- hsa-miR-3935
- hsa-miR-622
- hsa-miR-543
- hsa-miR-200c-3p
- hsa-miR-1178-3p
- hsa-miR-548b-3p
- hsa-miR-203a-3p
- hsa-miR-376c-3p
- hsa-miR-653-5p
- hsa-miR-429
- hsa-miR-4789-3p
- hsa-miR-466
- hsa-miR-302a-5p
- hsa-miR-483-3p
- hsa-let-7a-5p
- hsa-miR-21-5p
- hsa-miR-126-3p
- hsa-miR-7109-3p
- hsa-miR-4632-3p
- hsa-miR-503-5p
- hsa-miR-8080
- hsa-miR-143-3p
- hsa-miR-223-3p
- hsa-miR-200b-3p
- hsa-miR-433-3p
- hsa-miR-4643
- hsa-miR-140-5p
- hsa-miR-5089-3p
- hsa-miR-6716-5p
